# familial cold autoinflammatory syndrome 2

Organism: Homo sapiens
Source: Alliance of Genome Resources disease annotations
Evidence codes: IAGP association of genotype and phenotype

A familial cold autoinflammatory syndrome characterized by autosomal dominant inheritance that has material basis in heterozygous mutation in the NLRP12 gene on chromosome 19q13.

Associated genes (1):
- NLRP12 (NLR family pyrin domain containing 12): implicated, IAGP

Identifier: DOID:0090063
Synonyms: FCAS2; NLRP12-associated hereditary periodic fever syndrome; NLRP12-related condition
Parent terms: is a autosomal dominant disease; is a familial cold autoinflammatory syndrome
